granulocyte chemotaxis
Homo sapiens, Harmonizome dataset GO Biological Process Annotations 2023

The movement of a granulocyte in response to an external stimulus. (Gene Ontology, GO_0071621)

Link: http://amigo.geneontology.org/amigo/term/GO_0071621
Set type: biological process
Association: gene-biological process associations from curated gene annotations
Measurement: association by literature curation

Genes (74):
- PPIA (peptidylprolyl isomerase A)
- CXCL5 (C-X-C motif chemokine ligand 5)
- MEN1 (menin 1)
- CCL13 (C-C motif chemokine ligand 13)
- CCL2 (C-C motif chemokine ligand 2)
- CCL3L1 (C-C motif chemokine ligand 3 like 1)
- CCL8 (C-C motif chemokine ligand 8)
- PIKFYVE (phosphoinositide kinase, FYVE-type zinc finger containing)
- PIK3CG (phosphatidylinositol-4,5-bisphosphate 3-kinase catalytic subunit gamma)
- NCKAP1L (NCK associated protein 1 like)
- LOC100130520
- CCL24 (C-C motif chemokine ligand 24)
- EDN1 (endothelin 1)
- SRP54 (signal recognition particle 54)
- PIK3CD (phosphatidylinositol-4,5-bisphosphate 3-kinase catalytic subunit delta)
- CCL26 (C-C motif chemokine ligand 26)
- CX3CL1 (C-X3-C motif chemokine ligand 1)
- CXCL9 (C-X-C motif chemokine ligand 9)
- CXCL13 (C-X-C motif chemokine ligand 13)
- TGFB2 (transforming growth factor beta 2)
- EDN2 (endothelin 2)
- S100A8 (S100 calcium binding protein A8)
- PF4V1 (platelet factor 4 variant 1)
- PPBP (pro-platelet basic protein)
- CCL14 (C-C motif chemokine ligand 14)
- XCL2 (X-C motif chemokine ligand 2)
- CXCL2 (C-X-C motif chemokine ligand 2)
- CCL19 (C-C motif chemokine ligand 19)
- BSG (basigin (Ok blood group))
- CCL23 (C-C motif chemokine ligand 23)
- CCL20 (C-C motif chemokine ligand 20)
- CCL11 (C-C motif chemokine ligand 11)
- CCL15 (C-C motif chemokine ligand 15)
- CCL16 (C-C motif chemokine ligand 16)
- CCL18 (C-C motif chemokine ligand 18)
- PF4 (platelet factor 4)
- CCL17 (C-C motif chemokine ligand 17)
- PPIB (peptidylprolyl isomerase B)
- SAA1 (serum amyloid A1)
- CCL25 (C-C motif chemokine ligand 25)
- CCL4L1 (C-C motif chemokine ligand 4 like 1)
- CXCL1 (C-X-C motif chemokine ligand 1)
- CXCL6 (C-X-C motif chemokine ligand 6)
- CCL21 (C-C motif chemokine ligand 21)
- ANXA1 (annexin A1)
- CCL22 (C-C motif chemokine ligand 22)
- S100A12 (S100 calcium binding protein A12)
- CCL5 (C-C motif chemokine ligand 5)
- CXADR (CXADR cell adhesion molecule)
- PIP5K1C (phosphatidylinositol-4-phosphate 5-kinase type 1 gamma)
- S100A9 (S100 calcium binding protein A9)
- ITGB2 (integrin subunit beta 2)
- EDN3 (endothelin 3)
- ADGRE2 (adhesion G protein-coupled receptor E2)
- PLA2G1B (phospholipase A2 group IB)
- CCL1 (C-C motif chemokine ligand 1)
- CXCL8 (C-X-C motif chemokine ligand 8)
- CXCR1 (C-X-C motif chemokine receptor 1)
- CCL4 (C-C motif chemokine ligand 4)
- CXCL10 (C-X-C motif chemokine ligand 10)
- XCL1 (X-C motif chemokine ligand 1)
- FCER1G (Fc epsilon receptor Ig)
- CXCL3 (C-X-C motif chemokine ligand 3)
- SYK (spleen associated tyrosine kinase)
- PDE4B (phosphodiesterase 4B)
- GBF1 (golgi brefeldin A resistant guanine nucleotide exchange factor 1)
- CCL7 (C-C motif chemokine ligand 7)
- LGALS3 (galectin 3)
- CCL3 (C-C motif chemokine ligand 3)
- JAML (junction adhesion molecule like)
- TREM1 (triggering receptor expressed on myeloid cells 1)
- CXCR2 (C-X-C motif chemokine receptor 2)
- KLF5 (KLF transcription factor 5)
- CXCL11 (C-X-C motif chemokine ligand 11)
